# GO0001836 release of cytochrome c from mitochondria

Organism: Homo sapiens
Source: miEAA, miRWalk GO mature

microRNAs (119):
hsa-miR-29c-3p, hsa-miR-103a-3p, hsa-miR-145-5p, hsa-miR-451a, hsa-miR-34a-5p, hsa-miR-296-5p, hsa-miR-196b-5p, hsa-miR-150-5p, hsa-miR-200a-3p, hsa-miR-98-5p, hsa-let-7c, hsa-miR-96-5p, hsa-miR-454-3p, hsa-miR-138-5p, hsa-miR-449c-5p, hsa-miR-196a-5p, hsa-miR-320a-3p, hsa-miR-204-5p, hsa-miR-29b-3p, hsa-miR-491-5p, hsa-miR-375-3p, hsa-miR-153-3p, hsa-miR-133a-3p, hsa-miR-136-5p, hsa-miR-331-3p,
hsa-miR-20a-5p, hsa-miR-135a-5p, hsa-miR-449a, hsa-miR-34b-5p, hsa-miR-27a-3p, hsa-miR-148b-3p, hsa-miR-10b-5p, hsa-miR-125b-5p, hsa-miR-615-3p, hsa-miR-34b-3p, hsa-miR-29a-3p, hsa-miR-181d-5p, hsa-miR-215-5p, hsa-miR-30d-5p, hsa-miR-335-5p, hsa-miR-17-5p, hsa-miR-18a-5p, hsa-miR-214-3p, hsa-miR-365a-3p, hsa-miR-30a-5p, hsa-mir-491, hsa-let-7c-5p, hsa-miR-222-3p, hsa-miR-505-3p, hsa-miR-1285-3p,
hsa-miR-342-3p, hsa-miR-128-3p, hsa-miR-205-5p, hsa-let-7f-2-3p, hsa-miR-101-3p, hsa-miR-608, hsa-miR-7-5p, hsa-miR-186-5p, hsa-miR-155-5p, hsa-miR-132-3p, hsa-miR-92a-3p, hsa-miR-221-3p, hsa-miR-377-3p, hsa-let-7a-5p, hsa-miR-181a-5p, hsa-miR-484, hsa-miR-16-5p, hsa-miR-192-5p, hsa-miR-605-5p, hsa-miR-26a-5p, hsa-miR-106b-5p, hsa-miR-18a-3p, hsa-miR-24-2-5p, hsa-miR-483-3p, hsa-miR-1-3p,
hsa-miR-149-5p, hsa-miR-193a-5p, hsa-miR-181c-5p, hsa-miR-122-5p, hsa-miR-200c-3p, hsa-miR-504-5p, hsa-miR-485-5p, hsa-miR-429, hsa-miR-23b-3p, hsa-miR-769-3p, hsa-miR-21-5p, hsa-miR-380-5p, hsa-miR-26b-5p, hsa-miR-181b-5p, hsa-let-7f-5p, hsa-miR-34c-5p, hsa-miR-612, hsa-miR-93-5p, hsa-miR-17-3p, hsa-miR-15b-5p, hsa-miR-378a-3p, hsa-miR-125a-5p, hsa-miR-744-5p, hsa-miR-423-5p, hsa-miR-143-3p,
hsa-miR-182-5p, hsa-miR-9-5p, hsa-miR-200b-3p, hsa-miR-324-5p, hsa-let-7b-5p, hsa-miR-92b-3p, hsa-miR-425-5p, hsa-miR-25-3p, hsa-let-7g-5p, hsa-miR-148a-3p, hsa-miR-320b, hsa-let-7e-5p, hsa-miR-340-3p, hsa-miR-630, hsa-miR-193b-3p, hsa-miR-195-5p, hsa-miR-15a-5p, hsa-miR-24-3p, hsa-miR-32-5p
